Regulation Of FOXO Transcriptional Activity By Acetylation R-HSA-9617629
Homo sapiens, Enrichr library Reactome 2022

Set type: genes taking part in a curated pathway
Resource: https://reactome.org/download-data

Genes (10):
FOXO4 SIRT1 EP300 CREBBP FOXO1 FOXO3 TXNIP KAT2B TXN2 SIRT3
